# cop1

Organism: Homo sapiens
Source: Harmonizome dataset GeneRIF Biological Term Annotations
Set type: biological term
Association: gene-biological term associations from literature-supported statements describing functions of genes
Measurement: association by literature curation

Genes (19):
- ATM (ATM serine/threonine kinase)
- BTRC (beta-transducin repeat containing E3 ubiquitin protein ligase)
- COP1 (COP1 E3 ubiquitin ligase)
- ETS1 (ETS proto-oncogene 1, transcription factor)
- FASN (fatty acid synthase)
- FOXO1 (forkhead box O1)
- GSK3B (glycogen synthase kinase 3 beta)
- JUN (Jun proto-oncogene, AP-1 transcription factor subunit)
- MAPK14 (mitogen-activated protein kinase 14)
- MDM2 (MDM2 proto-oncogene)
- MDM4 (MDM4 regulator of p53)
- PTPN1 (protein tyrosine phosphatase non-receptor type 1)
- PTPN11 (protein tyrosine phosphatase non-receptor type 11)
- RCHY1 (ring finger and CHY zinc finger domain containing 1)
- SFN (stratifin)
- SMURF1 (SMAD specific E3 ubiquitin protein ligase 1)
- SMURF2 (SMAD specific E3 ubiquitin protein ligase 2)
- TP53 (tumor protein p53)
- TRIB2 (tribbles pseudokinase 2)
